Organism: Homo sapiens
Source: Enrichr library lncHUB lncRNA Co-Expression
Set type: genes whose expression correlates most with the named gene across public RNA-seq samples
Resource: https://amp.pharm.mssm.edu/lnchub/

Genes (100):
SPEN NPIPB6 POLE TCERG1 DGCR8 SETD1B SRRM2 RASGRP4 XRCC2 LENG8 NBEAL2 ATG16L2 ZNF169 DBF4B AGAP6 DENND4B ZGRF1 NBPF11 AGO4 CPAP NPIPB4 RBM14 SCAF4 NPIPB8 TARBP1
GGA3 PRPF38B SFPQ SPDYE2 NKTR SRSF10 KNTC1 NPIPB11 LRRC37A2 AGAP5 TET3 FNBP4 POLG2 TSSK3 C6orf163 DIP2A HELLS SRSF11 NPIPB3 TOP3B ZNF26 EWSR1 ZBTB39 KANSL1 NR6A1
ZNF8 DOT1L ACIN1 NFATC2IP OGT NPIPB2 ZXDC BIN2 CCNL1 ATAD5 BTAF1 RSKR AGAP4 NPIPB12 NPIPB5 RAD52 ZNF335 RBM33 NUTM2G ADAT2 CEP152 PAXBP1 WDFY2 DNAH1 DNHD1
DDX39B FANCA CELF1 NPIPB13 PNN WDR27 SPDYE6 FAM229A TEPSIN SPDYE2B EP400 HSPBAP1 KMT2D EBLN2 GOLGA6L10 NPIPB9 ARL17A ANKRD11 RBM25 ATXN2L LRRC37A PABIR3 SRRM1 MSH5 LY6G5B

Gene list: LINC01001
